Set: Ascidian
Species: Homo sapiens
Database: Enrichr library Jensen TISSUES
Set type: genes or proteins expressed in a tissue or cell type
Resource: http://tissues.jensenlab.org/

Genes (31):
- ACR (acrosin)
- C4orf17 (chromosome 4 open reading frame 17)
- CCDC63 (coiled-coil domain containing 63)
- CHRD (chordin)
- COL24A1 (collagen type XXIV alpha 1 chain)
- CTRL (chymotrypsin like)
- DNAJC17 (DnaJ heat shock protein family (Hsp40) member C17)
- DYTN (dystrotelin)
- FGF9 (fibroblast growth factor 9)
- KLK11 (kallikrein related peptidase 11)
- LRMDA (leucine rich melanocyte differentiation associated)
- MASP1 (MBL associated serine protease 1)
- MASP2 (MBL associated serine protease 2)
- MBL2 (mannose binding lectin 2)
- MT-CO1 (mitochondrially encoded cytochrome c oxidase I)
- MT-TM (mitochondrially encoded tRNA methionine)
- OVCH1 (ovochymase 1)
- PAX2 (paired box 2)
- PDIK1L (PDLIM1 interacting kinase 1 like)
- PIWIL1 (piwi like RNA-mediated gene silencing 1)
- PIWIL4 (piwi like RNA-mediated gene silencing 4)
- PMM1 (phosphomannomutase 1)
- RGR (retinal G protein coupled receptor)
- RNF5 (ring finger protein 5)
- RSPH1 (radial spoke head component 1)
- SERPIND1 (serpin family D member 1)
- SPTSSB (serine palmitoyltransferase small subunit B)
- STK35 (serine/threonine kinase 35)
- THAP9 (THAP domain containing 9)
- ZIC1 (Zic family zinc finger 1)
- ZP3 (zona pellucida glycoprotein 3)
